Organism: Drosophila melanogaster
Source: FlyBase phenotype annotations (phenotypic class, or the anatomical structure affected)

Genes whose perturbation gives this phenotype (2):
- crc (cryptocephal): crc<1>
- pho (pleiohomeotic): pho<c> PMID:8313991; pho<b> PMID:8313991

Phenotype: pupal abdomen
The most posterior tagma of the pupal body.
Identifier: FBbt:00005391
Parent terms: is a abdomen; is a pupal tagma
